Organism: Caenorhabditis elegans
Source: WormEnrichr library Phenotypes WormBase 2018
Set type: genes associated with a phenotype

Genes (10):
- mrg-1 (Mortality factor related protein 1)
- dnj-25 (J domain-containing protein)
- gid-7 (CTLH domain-containing protein;WD_REPEATS_REGION domain-containing protein)
- srxa-6 (Serpentine Receptor, class T)
- rfs-1 (RAD51-like protein 1)
- com-1 (DNA endonuclease activator Ctp1 C-terminal domain-containing protein)
- top-3A (DNA topoisomerase 3)
- chk-1 (Serine/threonine-protein kinase chk-1)
- polh-1 (DNA polymerase eta)
- polk-1 (DNA polymerase kappa)

Set: chromosome instability WBPhenotype:0000000
